# ZNF19 (zinc finger protein 19)

Organism: Homo sapiens
Source: ChEA3 tissue library, breast
Content: genes co-expressed with the factor in samples of this tissue

Co-expressed genes (300):
ACBD7, SLC7A14, AC156455.2, RNFT2, MROH7, MYOZ3, ZNF713, MYLK3, FAM153B, ZKSCAN3, CDH8, OTOA, RP11-169L17.3, DPY19L2P2, SMIM31, MED9, KIR3DX1, RP11-203I2.2, RP11-228G3.1, RBFOX3, AL360294.1, BORCS8, KLRD1, C2orf81, TNR,
CA5A, ADGRF2P, FRG1HP, ZNF16, HTRA4, GALR1, SLC25A53, OLA1P3, RP11-455G16.1, LRRC57, HYKK, PLEKHD1, LSAMP, REXO1L1P, GTF2IP7, OPRD1, SLC26A8, SAG, RPS6KA5, PTPRVP, ZNF554, RP11-308D16.2, ATP10B, SLC24A4, PRDM7,
MCF2L2, RP5-1000K24.2, NKAP, ELOC, C9orf85, ALG11, SEPTIN7P2, ZNF793, CCT6B, TCAF2, RP11-74M13.4, CYB5R5, DRAXIN, TOGARAM2, FGF13, TESPA1, AP005901.1, RP11-307A17.2, TMEM236, ZNF891, SEMA4F, STRC, ZNF670-ZNF695, ASPA, DNAH9,
KLF8, PPP5D1P, OR11A1, RASEF, ZNF383, EYS, AC012454.4, DNAL1, C2orf92, MTO1, STK33, MUC12, SIGLEC11, TMEM192, KCNJ6, CYP3A5, WDR17, TCF21, SCN3B, MTUS2, KCNV1, KIAA1614, KCTD19, C4BPB, GPC2,
NMNAT1, ZNF677, ABRAXAS1, AL023806.1, OPA3, ANKRD20A19P, GADL1, SCLY, ZNF585B, RP11-111M22.2, RP1-296G17.3, CRYBB2P1, ACOT11, SFTPB, TLCD3B, UNC80, TCF23, FAM110D, TEX35, ZNF774, AP4S1, GABRB3, CCDC38, FOXL2NB, GRAMD4P3,
CCDC125, RP11-339B9.1, KCNE1, HTN1, ZNF154, ESCO1, LRRTM4, TMEM231, SLC27A5, TTLL9, RP11-44F14.1, ATP6AP1L, RNF112, CECR2, CSMD1, DNAI4, WTIP, ZNF829, NANOG, CHST6, ONECUT3, TBC1D3B, COL28A1, GOLGA8R, MAS1,
PARP11, SLC6A20, MGAT4C, CFAP92, PCDHA4, TCERG1L, FAM228B, GSG1, INO80C, FEM1A, DNAH3, SIGLEC8, NOS1, ZNF556, ZNF506, SMG1P7, CSTPP1, ZNF549, KCNMB1, CYB5R4, ZNF674, ZNF716, RILPL2, TMEM78, DYNAP,
SLC4A5, MTRFR, DDX25, TPH2, PKD1L2, KCNN3, AGBL4, NPFFR1, PSPN, C4orf36, CCDC122, FAM153A, CCDC30, CHRNA7, GLIPR1L2, IFT81, TMC2, ZNF705G, C5AR2, FGF22, BCLAF1P1, PACRGL, ZNF765, SMAD2, AC073065.3,
LRTM2, ZNF321P, UNGP1, LILRA6, GPR61, IGHVII-30-43, RPLP0P2, IGFL4, ZFP14, GOLGA2P1, CFAP69, ZNF599, WDR31, RP11-15G8.1, AC074117.13, EPPIN, PATE4, DNAAF4, ZNF70, MSANTD1, ZNF850, AC008072.1, ZNF445, RDH16, GOLGA6L22,
ZNF790, IDO2, NPAP1P3, MIR9-1HG, GGT3P, EFCAB11, OTOG, SLC2A5, PDE10A, MORN3, SPATA6L, XKR5, FAM106A, RGR, AC008132.13, GPN2, NPAP1, LYRM7, CTCFL, SHISA9, MLIP, CAPS2, HINFP, ZNF483, RABL2B,
CFAP70, SV2B, ZNF726, HELB, GABRR3, ZBTB8B, SLFN12L, ART4, LRP2BP, PRDM15, IZUMO1, FBXO48, TMEM212, XKR4, OR7E94P, CCDC169, CCDC144A, ZNF519, XKR9, RP11-484L7.2, SLC35E3, CDKL5, TRMT9B, ZNF385C, ASB3,
PCBD2, ELOA3P, SEC14L6, RPS11P6, BCO2, SULT1B1, C19orf84, NPHP1, GYG2P1, LRRC37A7P, MRPS17P1, EFCAB12, METTL21A, RP11-10O17.1, CACNB4, RNF125, OR7D2, CFAP221, ZNF471, ROCK1P1, SULT1C5P, MYLK4, RP11-841C19.4, CTD-3088G3.8, RP1-274L7.4
